GO term: regulation of T cell receptor signaling pathway
Species: Macaca mulatta
Database: Gene Ontology annotations
Description: Any process that modulates the frequency, rate or extent of signaling pathways initiated by the cross-linking of an antigen receptor on a T cell.
Identifier: GO:0050856
Synonyms: regulation of T lymphocyte receptor signaling pathway; regulation of T lymphocyte receptor signalling pathway; regulation of T-cell receptor signaling pathway; regulation of T-cell receptor signalling pathway; regulation of T-lymphocyte receptor signaling pathway; regulation of T-lymphocyte receptor signalling pathway
Parent terms: is a regulation of antigen receptor-mediated signaling pathway
Regulates: regulates T cell receptor signaling pathway
Child terms with annotated genes: negative regulation of T cell receptor signaling pathway (26); positive regulation of T cell receptor signaling pathway (16)
Aspect: biological process
Evidence codes: IEA electronic annotation

Genes annotated directly: involved in, IEA (4):
- CD300A (CD300a molecule)
- PTPN22 (protein tyrosine phosphatase non-receptor type 22)
- PTPRC (protein tyrosine phosphatase receptor type C)
- RC3H1 (ring finger and CCCH-type domains 1)

Further genes annotated to more specific terms (42):
A0A5F8AGB5 BCL10 BTRC CARD11 CBL CBLB CCR7 CD160 CD226 CD274 CD28 CD80 CD81 CD86 CSK CTLA4 DUSP22 EZR FGL1 FYN IKBKG KCNN4 LAG3 LAPTM5 NCK1
NECTIN2 PDCD1 PDCD1LG2 PHPT1 PRKD2 PRNP PTPN11 PTPRJ PVRIG SH2D1A SLA2 TAOK3 TESPA1 THY1 TRAT1 UBASH3A UBR2
